Organism: Homo sapiens
Source: GeneSigDB
Tissue: Leukemia
Study organism: Human
Platform: affy_U133Plus2
Source paper: PMID 19168792, TableS21

Genes (432):
ZNF212, CLEC14A, CD40, LHX3, NOL4, BARHL2, XCR1, GRIK1, DBX2, EPHA3, MAGI1, DHRS7B, EID2, ZNF25, COL4A1, HS3ST3A1, HOXB4, GULP1, PRLR, IFNGR2, SIX1, KIF1B, GRIK2, SERPINB13, GSX1,
NOL7, CMKLR2, TEX30, SPATA18, FGF5, UCP2, FLRT2, TDH, KCNN2, MYOD1, MBP, DKK3, TSFM, AFAP1, GRHL2, WNT2, PAX1, NXPH2, CACNA2D1, GNGT2, FCGR2C, PLEKHM2, NRK, ISL1, FBXO6,
ANGPTL2, DMRT2, GABRB3, HTR1B, SIM1, CPAP, NEUROG3, NMU, ELAVL2, SLC22A17, PCDHGC5, RASA2, SIGLEC7, CDH3, CACNA1E, SYNJ2, CYP26B1, CCDC178, SLC6A15, TBL1Y, ZIC4, P3H2, ZNF804B, TMF1, ESX1,
PCDH20, PIGV, RAB3D, COX7C, PRRX1, DUOXA1, JPH1, ABCC3, ATOH1, NDST1, LBX1, FRMD3, GRIN3A, BDNF, BAHCC1, CTDSP2, HSPB8, LONRF3, GAL, CFAP157, ST6GAL2, EPHA2, NPBWR1, NKX2-8, WNT10B,
MELTF, MNX1, HSPA4L, C1QTNF3, GNG12, FNDC4, PAX9, ANAPC1, CDC42BPA, ITGAE, ADCY1, MIR9-1HG, KCTD12, BRINP3, AOC1, TEAD1, GPR37, PPARD, DMRT3, CDKN2B, CTNNA2, NDNF, PABPC5, FNDC3B, C1QTNF2,
ERICH1, KCNK12, EPB41L4A, RXFP3, HMX1, SEMA6A, WNK3, BMP6, FEZF2, PRICKLE1, CNOT7, FCRL6, FOXA2, ELAVL3, CHRNB2, JPH3, PTCHD1, PHTF1, TCERG1L, PLEK, KCNB2, PDZRN3, MARCKS, CDH8, GREM1,
KCNQ1DN, SMCHD1, DFFB, GUCY1A2, H2AC25, WWTR1, CBLN1, NOVA1, DOCK8-AS1, USP50, ONECUT2, OTOP1, SMIM43, PIK3R1, IRF8, C7orf25, EPHA7, CACNA1I, MINAR1, LRFN5, CD180, SATB2, IRX4, BARX1, CTSA,
RELN, EML1, OR2W5, DRD1, MSX2, SMC3, VWC2, HSPA12A, PTHLH, MOCOS, ADAMTS19, FOXL2, KCNS3, TPD52L2, MICALL2, NOLC1, GALNT9, CASZ1, PFN2, PENK, SMG6, VPS29, DPH7, HYAL3, FBN2,
SPIRE1, GPR31, SCN3B, TCEA3, PDLIM3, LDAH, SORCS1, LRATD1, ATP5MC2, HMGCR, CEP350, DENND11, IRX6, DCDC2, MAP6, HABP4, GPR34, ESRRG, ACTA1, KCNJ9, CLDN1, RGMB, BRCA2, CFAP161, WBP1L,
GPR6, PGR, L1TD1, JAM3, PKIB, CADPS2, NID1, C6orf141, ZDBF2, TAC1, SERPINB8, SLC6A12, PPP1R13B, MAST4, GRIN2B, MTHFS, NFIB, CLDN3, CHGB, SOX3, TTC23, ETV1, KRTAP10-12, SLC2A8, EFNA5,
LRP6, SFRP1, PLAAT1, TUBB6, CDX2, RNF32, ME1, LHFPL4, POU3F2, SCAMP4, INGX, ALPL, ADGRA1, NEFL, MARCKSL1, HOXD9, CA10, TMED3, SPTBN4, PTGER2, NKX2-2, SORCS3, SALL3, MYO5B, LCK,
SIAE, BTG4, TMEM171, PRDM14, KIF26A, CDS1, IRS4, SOX9, SLC47A1, ACTN2, PRKCZ, CADPS, SLC46A2, HPSE2, TFAP2C, IGF2-AS, OPRK1, HGF, MILR1, OCLN, RASGRF1, SYNPO2L, OSMR, TUBG2, AGPS,
PITX2, GDNF, POU4F2, SLC6A5, FBXL7, ZNF215, NHS, TMEFF2, MACROH2A2, AMER2, SP8, BMP3, GRIK3, CTSL, LRAT, GALR1, OSBPL6, CD276, LRIG3, CHAT, EHF, CDR2, DMRT1, FOXQ1, ZNF229,
KCNH4, SLC6A2, GNAS, CACNA1A, HAND2, TPM1, SNAP25, NR2F2, GRM1, VAX1, TOP3A, CDCA4, HOOK1, CEBPA, APOB, STK32C, GABBR2, TMEM135, PCDH8, GHSR, IGSF21, PRDM13, SLITRK2, CCDC85A, TRHDE,
GPR62, TTLL9, RET, POU4F3, TUBGCP3, PTPN13, SMPDL3A, RHOBTB3, ZNF804A, PCDHB6, PTGFR, NKX2-1, ELOVL6, CELSR3, SCAND2P, TULP4, GFRA1, H2BC11, HTR7, CSPG5, CCK, TJP1, FOXC2, PRSS16, PCDHB14,
KRT19, FERD3L, NEUROD1, FGF19, BAIAP2, SIX6, RAX, NELL1, TMEM250, PRDM6, SPDYA, MLF1, TRIM67, HOXD1, DMRTA2, CCN1, TLR8, SLC26A5, ST3GAL6, DOCK5, FOXG1, NEFM, PTF1A, CEP192, COX7A2L,
LYPD1, TLR1, MEOX2, LPL, SOX21, CALML5, EFEMP1, INTU, SALL1, LHFPL2, TLL1, NPAS3, DSP, PRRG1, TRIM36, PROP1, ADAMTS9, GSC, POU2F3, FOXL1, ACSBG1, PDGFC, ODAD2, TOP2B, BMP7,
VRK2, EPHA5, LIN7A, ADAM12, TUBGCP5, FIZ1, WBP11

Signature: Leukemia_Figueroa09_567genes
TableS2 Genes differentially methylated between CEBPAsil and CEBPAmut leukemias
